Organism: Homo sapiens
Source: DSigDB
Evidence: ChEMBL activity

Targets (11):
- ALPG (alkaline phosphatase, germ cell): EC50 21100.0 nM
- ALPI (alkaline phosphatase, intestinal): EC50 21700.0 nM
- ALPL (alkaline phosphatase, biomineralization associated): EC50 26700.0 nM
- BAZ2B (bromodomain adjacent to zinc finger domain 2B): Potency 39810.7 nM
- KDM4A (lysine demethylase 4A): Potency 44668.4 nM
- KDM4E (lysine demethylase 4E): Potency 8912.5 nM
- L3MBTL1 (L3MBTL histone methyl-lysine binding protein 1): Potency 631.0 nM
- MCL1 (MCL1 apoptosis regulator, BCL2 family member): IC50 1491.9 nM
- NFE2L2 (NFE2 like bZIP transcription factor 2): Potency 11582.1 nM
- POLB (DNA polymerase beta): Potency 17782.8 nM
- RECQL (RecQ like helicase): Potency 17782.8 nM

Compound: Cephalochromin
